Organism: Homo sapiens
Source: Harmonizome
Protein domains predicted for gene products based on sequence similarity to known domain signatures

FANCI (FANCI solenoid 4 domain)
UROD (Uroporphyrinogen decarboxylase (URO-D))
CEP19 (Centrosomal protein of 19kDa)
SKI (Ski oncogene)
SAXO5 (Protein of unknown function DUF4601)
NPS (Neuropeptide S)
TERT (Reverse transcriptase domain)
TPK1 (Thiamin pyrophosphokinase)
ADAMTS20, ADAMTS9 (Peptidase M12B, GON-ADAMTSs)
PGPEP1 (Peptidase C15, pyroglutamyl peptidase I)
CENPO (Centromere protein O)
HCRT (Prepro-orexin)
SOCS4, SOCS5 (SOCS4/SOCS5 domain)
PTH (Parathyroid hormone)
CRY1, CRY2 (DNA photolyase, N-terminal)
TMEM126A, TMEM126B (Protein of unknown function DUF1370, TMEM126)
LPP (Lipoma-preferred partner)
SKA1 (Protein of unknown function DUF1395)
ZDHHC9 (Palmitoyltransferase ZDHHC9)
SLC9A9 (Na+/H+ exchanger 9)
RPP30 (RNase P subunit p30)
GLO1 (Glyoxalase I)
NCF4 (Neutrophil cytosol factor P40)
SNCB (Beta-synuclein)
HELB (DNA helicase B)
CFL1 (Cofilin 1)
ATIC (AICAR transformylase, insert domain)
ESR1 (Oestrogen receptor)
FAM107A, FAM107B (Protein of unknown function DUF1151)
ERICH3 (Protein of unknown function DUF4590)

Collection: InterPro Predicted Protein Domain Annotations
